Organism: Caenorhabditis elegans
Source: Alliance of Genome Resources disease annotations
Evidence codes: IEA electronic annotation

Associated genes (1):
- F59F5.3 (Protein kinase domain-containing protein): marker via orthology, IEA based on KIT (Hsa)

Disease: endometrial stromal sarcoma
An endometrial stromal tumor that has material basis in connective tissue.
Identifier: DOID:4226
Synonyms: endometrial stromal sarcoma, high grade; endometrial stromal sarcomas; ESS; undifferentiated endometrial sarcoma
Parent terms: is a endometrial stromal tumor; is a Complex and Mixed Neoplasms
